Transcription factor: ASH2L (ASH2 like, histone lysine methyltransferase complex subunit) (part 1 of 3)
Species: Homo sapiens
Database: TFLink, small- and large-scale evidence

Targets (9371):
A4GALT, AAAS, AADAT, AAK1, AAMDC, AANAT, AAR2, AARS1, AARS2, AARSD1, AASDH, AASDHPPT, AATF, ABCA5, ABCB10, ABCB7, ABCB8, ABCC1, ABCC10, ABCC11, ABCC2, ABCC5, ABCD2, ABCD3, ABCD4,
ABCE1, ABCF1, ABCF2, ABCG1, ABHD1, ABHD10, ABHD11, ABHD12, ABHD13, ABHD14A-ACY1, ABHD14B, ABHD15, ABHD17B, ABHD17C, ABHD18, ABHD2, ABHD3, ABI1, ABI2, ABITRAM, ABL1, ABL2, ABLIM1, ABRACL, ABRAXAS2,
ABT1, ABTB3, ACAA1, ACAA2, ACACA, ACACB, ACAD10, ACAD11, ACAD8, ACAD9, ACADL, ACADM, ACADSB, ACAP2, ACAP3, ACAT1, ACAT2, ACBD3, ACBD4, ACBD5, ACBD6, ACBD7, ACCS, ACD, ACER2,
ACIN1, ACKR2, ACLY, ACO2, ACOT13, ACOT2, ACOT8, ACOX1, ACOX3, ACOXL, ACP1, ACP2, ACP3, ACP5, ACP6, ACSF3, ACSL1, ACSL3, ACSL5, ACSM1, ACSS1, ACSS2, ACSS3, ACTB, ACTL6A,
ACTN1, ACTN2, ACTN3, ACTN4, ACTR10, ACTR2, ACTR3, ACTR5, ACTR6, ACTRT3, ACVR1, ACVR1B, ACVR1C, ACVR2A, ACVR2B, ACY1, ACY3, ACYP1, ACYP2, ADA, ADAM10, ADAM17, ADAM22, ADAM9, ADAMTS15,
ADAMTS19, ADAMTS3, ADAMTS5, ADAMTS6, ADAMTS8, ADAP1, ADAP2, ADAR, ADARB1, ADARB2, ADAT1, ADAT2, ADAT3, ADCK1, ADCK2, ADCY4, ADCY6, ADCY7, ADD2, ADD3, ADGRA1, ADGRA3, ADGRB3, ADGRE3, ADGRF3,
ADGRG6, ADGRL1, ADGRL2, ADGRL3, ADGRL4, ADGRV1, ADH1B, ADH1C, ADH5, ADH7, ADHFE1, ADI1, ADIPOQ, ADK, ADM, ADM2, ADNP, ADNP2, ADORA2A, ADPGK, ADPRM, ADPRS, ADSL, ADSS1, ADSS2,
AEBP2, AFAP1, AFAP1L1, AFF1, AFF4, AFG1L, AFG2A, AFG2B, AFG3L2, AFTPH, AGA, AGAP1, AGAP3, AGBL3, AGBL5, AGFG1, AGGF1, AGK, AGL, AGO2, AGO4, AGPAT3, AGPAT5, AGPS, AGR2,
AGTPBP1, AGXT, AHCTF1, AHCY, AHCYL1, AHCYL2, AHDC1, AHI1, AHNAK2, AHSA1, AHSA2P, AHSG, AIDA, AIFM1, AIG1, AIMP1, AIMP2, AIP, AIRIM, AJUBA, AK1, AK2, AK4, AK6, AK7,
AK9, AKAP1, AKAP10, AKAP11, AKAP19, AKAP3, AKAP5, AKAP7, AKAP8, AKAP8L, AKAP9, AKIRIN1, AKIRIN2, AKR1C3, AKR1D1, AKT1S1, AKT2, AKTIP, ALAD, ALCAM, ALDH16A1, ALDH18A1, ALDH1B1, ALDH1L1, ALDH2,
ALDH3A2, ALDH4A1, ALDH6A1, ALDH7A1, ALDH9A1, ALDOA, ALG1, ALG10, ALG10B, ALG11, ALG12, ALG13, ALG14, ALG2, ALG3, ALG5, ALG8, ALG9, ALKBH1, ALKBH2, ALKBH3, ALKBH4, ALKBH5, ALKBH7, ALKBH8,
ALOXE3, ALPK1, ALPL, ALS2, ALX4, AMACR, AMBP, AMBRA1, AMD1, AMDHD1, AMER1, AMFR, AMMECR1, AMMECR1L, AMN1, AMPD3, AMZ2, ANAPC1, ANAPC10, ANAPC11, ANAPC13, ANAPC15, ANAPC16, ANAPC2, ANAPC4,
ANAPC5, ANAPC7, ANG, ANGEL2, ANGPTL4, ANGPTL6, ANK2, ANK3, ANKEF1, ANKFY1, ANKHD1, ANKHD1-EIF4EBP3, ANKIB1, ANKLE2, ANKMY2, ANKRA2, ANKRD10, ANKRD11, ANKRD12, ANKRD13A, ANKRD13C, ANKRD13C-DT, ANKRD13D, ANKRD17, ANKRD18A,
ANKRD18B, ANKRD22, ANKRD23, ANKRD24, ANKRD26, ANKRD27, ANKRD28, ANKRD29, ANKRD31, ANKRD33B, ANKRD34A, ANKRD36B, ANKRD39, ANKRD40, ANKRD40CL, ANKRD42, ANKRD44, ANKRD46, ANKRD49, ANKRD50, ANKRD52, ANKRD53, ANKRD54, ANKRD62, ANKRD63,
ANKS1A, ANKS1B, ANKS6, ANKZF1, ANO5, ANO6, ANO7, ANO8, ANP32A, ANP32E, ANTKMT, ANXA1, ANXA11, ANXA3, ANXA4, ANXA6, AOC2, AOPEP, AP1AR, AP1B1, AP1G1, AP1G2, AP1M2, AP1S2, AP2A1,
AP2A2, AP2B1, AP2M1, AP2S1, AP3B1, AP3D1, AP3M1, AP3M2, AP3S1, AP3S2, AP4B1, AP4E1, AP4M1, AP4S1, AP5M1, AP5S1, AP5Z1, APAF1, APBA1, APBA3, APBB2, APBB3, APC, APEH, APEX1,
APH1A, APH1B, API5, APIP, APLF, APLP2, APMAP, APOC3, APOD, APOF, APOL3, APOL6, APOLD1, APOM, APOO, APOOL, APP, APPBP2, APPL1, APTX, AQP5, AQR, AR, ARAF, ARAP1,
ARAP2, ARB2A, ARCN1, AREL1, ARF1, ARF3, ARF4, ARF5, ARF6, ARFGAP1, ARFGAP3, ARFGEF1, ARFGEF2, ARFIP1, ARFRP1, ARG2, ARGLU1, ARHGAP1, ARHGAP10, ARHGAP11B, ARHGAP12, ARHGAP17, ARHGAP18, ARHGAP19, ARHGAP21,
ARHGAP22, ARHGAP24, ARHGAP26, ARHGAP31, ARHGAP32, ARHGAP40, ARHGAP5, ARHGDIA, ARHGDIB, ARHGEF1, ARHGEF10, ARHGEF11, ARHGEF12, ARHGEF16, ARHGEF17, ARHGEF19, ARHGEF2, ARHGEF28, ARHGEF33, ARHGEF37, ARHGEF38, ARHGEF4, ARHGEF6, ARHGEF7, ARID1A,
ARID1B, ARID2, ARID3B, ARID4A, ARID4B, ARID5A, ARID5B, ARIH1, ARIH2, ARK2N, ARL1, ARL13B, ARL14EP, ARL15, ARL16, ARL2, ARL2-SNX15, ARL3, ARL4A, ARL4D, ARL5A, ARL5B, ARL6, ARL6IP1, ARL6IP5,
ARL6IP6, ARL8A, ARL8B, ARMC1, ARMC10, ARMC2, ARMC5, ARMC8, ARMC9, ARMCX5, ARMH1, ARMH3, ARMH4, ARNT, ARPC1A, ARPC1B, ARPC2, ARPC3, ARPC4-TTLL3, ARPC5, ARPC5L, ARPP19, ARRDC3, ARRDC4, ARSD,
ARSF, ARSJ, ARSK, ARV1, ASAH1, ASAH2B, ASAP1, ASAP2, ASB1, ASB13, ASB16, ASB3, ASB6, ASB7, ASB8, ASCC2, ASCC3, ASCL4, ASDURF, ASF1A, ASF1B, ASGR1, ASGR2, ASH1L, ASH2L,
ASIC1, ASIC2, ASL, ASNS, ASNSD1, ASPH, ASPHD1, ASPHD2, ASPM, ASPSCR1, ASTE1, ASTN1, ASTN2, ASXL1, ASXL2, ASXL3, ATAD2, ATAD2B, ATAD3A, ATAD3B, ATAD5, ATAT1, ATF1, ATF2, ATF3,
ATF5, ATF6, ATF6B, ATF7, ATF7-NPFF, ATF7IP, ATF7IP2, ATG10, ATG101, ATG12, ATG13, ATG14, ATG2A, ATG3, ATG4A, ATG4B, ATG4C, ATG5, ATG7, ATG9A, ATIC, ATL1, ATL2, ATL3, ATM,
ATMIN, ATN1, ATOSA, ATOX1, ATP10D, ATP11B, ATP12A, ATP13A1, ATP13A2, ATP13A3, ATP13A4, ATP1B3, ATP23, ATP2A1, ATP2A2, ATP2B1, ATP2B4, ATP2C1, ATP4A, ATP5F1A, ATP5F1B, ATP5F1C, ATP5F1D, ATP5F1E, ATP5IF1,
ATP5MC1, ATP5MC2, ATP5ME, ATP5MF, ATP5MF-PTCD1, ATP5MG, ATP5MK, ATP5PB, ATP5PD, ATP5PF, ATP6AP1, ATP6AP1L, ATP6AP2, ATP6V0A2, ATP6V0A4, ATP6V0B, ATP6V0C, ATP6V0D1, ATP6V0E1, ATP6V1A, ATP6V1B2, ATP6V1C1, ATP6V1D, ATP6V1E1, ATP6V1E2,
ATP6V1F, ATP6V1G1, ATP6V1H, ATP7A, ATP7B, ATP8A2, ATP8B1, ATP8B2, ATP8B3, ATP9A, ATPAF2, ATPSCKMT, ATR, ATRAID, ATRIP, ATRN, ATRX, ATXN1, ATXN1L, ATXN2, ATXN2L, ATXN3, ATXN7, ATXN7L1, ATXN7L3,
ATXN7L3B, AUNIP, AUP1, AURKA, AURKAIP1, AURKB, AUTS2, AVEN, AVL9, AVPI1, AXDND1, AXIN2, AZI2, AZIN1, AZIN2, B2M, B3GALNT1, B3GALNT2, B3GALT6, B3GAT3, B3GLCT, B3GNT4, B3GNT5, B4GALNT3, B4GALT1,
B4GALT3, B4GALT4, B4GALT5, B4GALT6, B4GAT1, B9D1, B9D2, BABAM1, BAD, BAG1, BAG3, BAG4, BAG5, BAG6, BAHCC1, BAIAP2L1, BAIAP2L2, BAIAP3, BANF1, BANK1, BANP, BAP1, BAP18, BARX1, BATF,
BATF2, BAZ1A, BAZ1B, BAZ2A, BAZ2B, BBIP1, BBLN, BBOF1, BBS1, BBS10, BBS12, BBS2, BBS4, BBS7, BBX, BCAM, BCAP29, BCAR1, BCAR3, BCAS1, BCAS3, BCAT1, BCAT2, BCCIP, BCDIN3D,
BCHE, BCKDHA, BCKDHB, BCKDK, BCL10, BCL11A, BCL2, BCL2L1, BCL2L12, BCL2L13, BCL2L2, BCL3, BCL7B, BCL9, BCLAF1, BCS1L, BDKRB2, BDNF, BDP1, BECN1, BEND3, BEND5, BEND6, BEST2, BET1,
BFAR, BFSP1, BHLHE40, BICC1, BICD1, BICD2, BICRAL, BIN3, BIRC2, BIRC3, BIRC5, BIRC6, BIRC7, BIVM, BIVM-ERCC5, BKGD, BLCAP, BLM, BLMH, BLNK, BLOC1S1, BLOC1S2, BLOC1S4, BLOC1S6, BLTP2,
BLTP3A, BLTP3B, BLVRA, BLVRB, BLZF1, BMAL2, BMF, BMI1, BMP2K, BMP4, BMP8A, BMPR1A, BMPR1B, BMPR2, BMS1, BMX, BNIP1, BNIP2, BNIP3L, BOD1, BOD1L1, BOK, BOLA1, BOP1, BORA,
BORCS5, BORCS7, BORCS7-ASMT, BORCS8, BPGM, BPHL, BPNT1, BPNT2, BPTF, BRAF, BRAP, BRCA1, BRCA2, BRCC3, BRD10, BRD2, BRD3OS, BRD4, BRD8, BRD9, BRF1, BRF2, BRI3, BRI3BP, BRINP2,
BRINP3, BRIP1, BRIX1, BRK1, BRMS1, BRMS1L, BROX, BRPF1, BRPF3, BRSK1, BRWD1, BRWD3, BSCL2, BSDC1, BSG, BSN, BTAF1, BTBD1, BTBD10, BTBD18, BTBD6, BTBD7, BTBD8, BTBD9, BTF3,
BTF3L4, BTG1, BTK, BTN2A2, BTN3A1, BTN3A2, BTN3A3, BTRC, BUB1, BUB1B, BUB3, BUD13, BUD23, BUD31, BYSL, BZW1, BZW2, C10orf143, C11orf24, C11orf65, C11orf68, C11orf71, C11orf91, C12orf43, C12orf56,
C12orf60, C12orf76, C14orf119, C15orf40, C15orf61, C16orf46, C17orf113, C17orf58, C17orf67, C17orf75, C18orf21, C18orf32, C18orf54, C19orf12, C19orf25, C19orf38, C19orf44, C19orf47, C19orf48P, C19orf53, C1D, C1GALT1, C1GALT1C1, C1GALT1C1L, C1orf116,
C1orf159, C1orf174, C1orf210, C1orf232, C1orf35, C1orf50, C1orf52, C1orf53, C1orf74, C1QBP, C1QL1, C1QL3, C1QTNF1, C1QTNF2, C1QTNF6, C1RL, C1S, C20orf96, C21orf58, C21orf91, C22orf23, C22orf39, C22orf46P, C2CD2, C2CD2L,
C2CD3, C2CD5, C2orf15, C2orf42, C2orf68, C2orf69, C2orf76, C2orf81, C2orf92, C3, C3orf38, C3orf52, C3orf86P, C4BPB, C4orf33, C4orf36, C4orf46, C4orf51, C5, C5AR1, C5orf15, C5orf22, C5orf24, C5orf34, C5orf47,
C5orf52, C5orf63, C6orf120, C6orf163, C6orf47, C6orf52, C6orf58, C6orf62, C7orf25, C8B, C8G, C8orf33, C8orf34, C8orf44, C8orf76, C9orf152, C9orf40, C9orf43, C9orf72, C9orf78, C9orf85, CA13, CA3, CA8, CAAP1,
CAB39, CAB39L, CABCOCO1, CABIN1, CABLES1, CABLES2, CABP1, CABP4, CACFD1, CACNA1A, CACNA1S, CACTIN, CACUL1, CACYBP, CAD, CADM1, CADM3, CADM4, CADPS, CALCOCO1, CALCOCO2, CALCR, CALCRL, CALD1, CALHM2,
CALHM6, CALM1, CALM2, CALM3, CALML4, CALR3, CALU, CAMK2D, CAMK2G, CAMK4, CAMKK1, CAMKK2, CAMKMT, CAMLG, CAMSAP1, CAMSAP2, CAMTA1, CAND1, CAND2, CANT1, CANX, CAP2, CAPG, CAPN1, CAPN10,
CAPN11, CAPN14, CAPN2, CAPN7, CAPNS1, CAPRIN1, CAPRIN2, CAPS2, CAPZA1, CAPZA2, CAPZB, CARD14, CARD19, CARD8, CARF, CARINH, CARM1, CARMIL1, CARMIL2, CARNMT1, CARS1, CARS2, CASC3, CASD1, CASK,
CASKIN2, CASP10, CASP2, CASP4, CASP6, CASP7, CASP8, CASP9, CASS4, CASTOR1, CASZ1, CAT, CATIP, CATSPERD, CATSPERE, CATSPERG, CATSPERT, CAV2, CBFA2T2, CBFA2T3, CBFB, CBL, CBLB, CBLL1, CBR3,
CBR4, CBX1, CBX2, CBX3, CBX4, CBX5, CBX6, CBY1, CC2D2A, CC2D2B, CCAR1, CCAR2, CCDC102B, CCDC106, CCDC107, CCDC112, CCDC117, CCDC12, CCDC121, CCDC124, CCDC126, CCDC127, CCDC13, CCDC134, CCDC138,
CCDC14, CCDC142, CCDC146, CCDC148, CCDC149, CCDC15, CCDC150, CCDC157, CCDC159, CCDC163, CCDC169, CCDC171, CCDC174, CCDC175, CCDC18, CCDC184, CCDC186, CCDC191, CCDC24, CCDC25, CCDC28A, CCDC28A-AS1, CCDC3, CCDC30, CCDC32,
CCDC38, CCDC43, CCDC47, CCDC50, CCDC51, CCDC57, CCDC59, CCDC6, CCDC66, CCDC69, CCDC7, CCDC77, CCDC82, CCDC83, CCDC85B, CCDC85C, CCDC86, CCDC87, CCDC88C, CCDC90B, CCDC91, CCDC92, CCDC93, CCDC97, CCHCR1,
CCL25, CCL3, CCM2, CCN5, CCNA1, CCNA2, CCNB1, CCNB1IP1, CCNB2, CCNC, CCND3, CCNDBP1, CCNE2, CCNF, CCNG2, CCNH, CCNI, CCNJL, CCNK, CCNL1, CCNL2, CCNT1, CCNT2, CCNY, CCNYL1,
CCP110, CCPG1, CCR7, CCRL2, CCSER1, CCSER2, CCT3, CCT4, CCT5, CCT6A, CCT6B, CCT7, CCT8, CCZ1B, CD151, CD164, CD177, CD247, CD248, CD274, CD276, CD2AP, CD2BP2, CD44, CD46,
CD59, CD63, CD72, CD81, CD82, CD9, CD99L2, CDADC1, CDC123, CDC16, CDC23, CDC25A, CDC25B, CDC25C, CDC26, CDC27, CDC37L1, CDC40, CDC42, CDC42BPB, CDC42EP3, CDC42SE1, CDC42SE2, CDC45, CDC50A,
CDC5L, CDC6, CDC7, CDC73, CDCA2, CDCA3, CDCA4, CDCA5, CDCA7, CDCA7L, CDCA8, CDCP1, CDH10, CDH23, CDH24, CDH26, CDH9, CDHR3, CDIN1, CDIP1, CDIPT, CDK1, CDK10, CDK11A, CDK11B,
CDK12, CDK13, CDK16, CDK17, CDK19, CDK20, CDK2AP2, CDK3, CDK5RAP1, CDK5RAP2, CDK6, CDK8, CDK9, CDKAL1, CDKL1, CDKL2, CDKL3, CDKL4, CDKL5, CDKN1B, CDKN2A, CDKN2AIP, CDKN2B, CDKN2C, CDKN2D,
CDNF, CDON, CDR2, CDS1, CDS2, CDV3, CEBPE, CEBPG, CEBPZ, CEBPZOS, CELF1, CELF2, CELF3, CELF6, CELSR1, CELSR3, CEMIP2, CENATAC, CENPA, CENPB, CENPBD1P, CENPC, CENPE, CENPF, CENPH,
CENPK, CENPL, CENPN, CENPO, CENPP, CENPQ, CENPS, CENPS-CORT, CENPT, CENPU, CENPV, CENPW, CEP104, CEP120, CEP126, CEP128, CEP131, CEP135, CEP152, CEP162, CEP170, CEP170B, CEP19, CEP192, CEP250,
CEP290, CEP295, CEP350, CEP41, CEP43, CEP44, CEP57, CEP63, CEP68, CEP70, CEP76, CEP78, CEP83, CEP85, CEP85L, CEP89, CEP95, CEP97, CEPT1, CERS4, CERS5, CERS6, CERT1, CES2, CETN3,
CFAP126, CFAP184, CFAP20, CFAP206, CFAP20DC, CFAP210, CFAP276, CFAP298, CFAP298-TCP10L, CFAP300, CFAP410, CFAP418, CFAP43, CFAP45, CFAP54, CFAP57, CFAP58, CFAP61, CFAP65, CFAP69, CFAP74, CFAP77, CFAP90, CFAP91, CFAP96,
CFAP97, CFDP1, CFL2, CFLAR, CGGBP1, CGREF1, CGRRF1, CHAC2, CHAF1A, CHAF1B, CHAMP1, CHCHD1, CHCHD2, CHCHD3, CHCHD4, CHCHD5, CHCT1, CHD1, CHD1L, CHD6, CHD7, CHD8, CHD9, CHEK1, CHEK2,
CHERP, CHFR, CHGB, CHIC1, CHIC2, CHKA, CHKB, CHLSN, CHM, CHML, CHMP1A, CHMP1B, CHMP2A, CHMP2B, CHMP3, CHMP4A, CHMP4B, CHMP4C, CHMP5, CHMP6, CHMP7, CHORDC1, CHP1, CHPF2, CHPT1,
CHRAC1, CHRD, CHRDL2, CHRM1, CHRNB2, CHST11, CHST12, CHST2, CHST9, CHSY1, CHTF8, CHTOP, CHUK, CHURC1, CHURC1-FNTB, CIAO1, CIAO2A, CIAO2B, CIAPIN1, CIART, CIB1, CIC, CILK1, CIMIP5, CINP,
CIP2A, CIRSR, CISD1, CISD2, CISD3, CIT, CITED2, CITED4, CIZ1, CKAP2, CKAP2L, CKAP5, CKB, CKMT2, CKS1B, CKS2, CLASP1, CLASP2, CLASRP, CLCC1, CLCF1, CLCN3, CLCN5, CLCN6, CLCN7,
CLCNKB, CLDN12, CLDN14, CLDN16, CLDN23, CLDN3, CLDN8, CLDND2, CLEC16A, CLEC17A, CLEC3B, CLHC1, CLIC4, CLIC6, CLINT1, CLIP2, CLK1, CLK2, CLK3, CLK4, CLN3, CLN5, CLN6, CLNS1A, CLOCK,
CLP1, CLPB, CLPP, CLPTM1, CLPTM1L, CLPX, CLSTN1, CLTA, CLTC, CLTCL1, CLUH, CLUL1, CLYBL, CMBL, CMC1, CMC2, CMC4, CMPK1, CMPK2, CMSS1, CMTM3, CMTM4, CMTM7, CMTR1, CMTR2,
CNBD2, CNBP, CNDP2, CNGA4, CNIH1, CNIH3, CNIH4, CNKSR1, CNKSR3, CNN3, CNNM1, CNNM2, CNNM3, CNNM4, CNOT1, CNOT10, CNOT11, CNOT12, CNOT2, CNOT3, CNOT4, CNOT6, CNOT6L, CNOT7, CNOT8,
CNOT9, CNP, CNPPD1, CNPY2, CNPY4, CNST, CNTD1, CNTLN, CNTNAP2, CNTRL, COA1, COA3, COA4, COA5, COA6, COA7, COA8, COASY, COG1, COG2, COG3, COG4, COG5, COG6, COG7,
COG8, COIL, COL16A1, COL19A1, COL1A1, COL4A1, COL4A4, COL4A5, COL4A6, COL6A1, COLGALT1, COMMD1, COMMD10, COMMD2, COMMD3, COMMD3-BMI1, COMMD6, COMMD7, COMMD8, COMMD9, COP1, COPA, COPB1, COPB2, COPE,
COPG1, COPG2, COPS2, COPS3, COPS5, COPS6, COPS7A, COPS7B, COPS8, COPS9, COPZ1, COQ10A, COQ10B, COQ2, COQ3, COQ4, COQ5, COQ6, COQ7, COQ8A, COQ8B, COQ9, CORO1B, CORO2A, CORO2B,
COX10, COX11, COX15, COX16, COX17, COX18, COX20, COX4I1, COX5A, COX5B, COX6A1, COX6B1, COX6C, COX7A2L, COX7B, COX7C, COX8A, COXFA4, COXFA4L2, COXFA4L3, CP, CPA6, CPAP, CPD, CPEB2,
CPEB3, CPEB4, CPLANE2, CPN2, CPNE1, CPNE2, CPNE3, CPNE5, CPNE7, CPOX, CPS1, CPSF2, CPSF3, CPSF4, CPSF6, CPSF7, CPTP, CR1L, CRACD, CRADD, CRAT, CRB2, CRBN, CRCP, CREB1,
CREB3, CREB3L2, CREB3L4, CREBBP, CREBL2, CREBRF, CREBZF, CRELD1, CRELD2, CREM, CRIM1, CRIPAK, CRIPT, CRISP3, CRISPLD1, CRK, CRKL, CRLS1, CRNKL1, CROCC, CROT, CRPPA, CRTAC1, CRTC1, CRTC2,
CRY1, CRY2, CRYBG1, CRYBG3, CRYGA, CRYGC, CRYL1, CRYM, CRYZ, CRYZL1, CS, CSAD, CSE1L, CSF3, CSGALNACT2, CSKMT, CSNK1A1, CSNK1A1L, CSNK1D, CSNK1E, CSNK1G1, CSNK1G2, CSNK1G3, CSNK2A1, CSNK2B,
CSPG4, CSPP1, CSRNP2, CSRNP3, CST9, CSTF1, CSTF2, CSTF2T, CSTF3, CSTPP1, CTC1, CTCF, CTDNEP1, CTDP1, CTDSP1, CTDSP2, CTDSPL, CTDSPL2, CTH, CTHRC1, CTIF, CTNNA1, CTNNA2, CTNNA3, CTNNB1,
CTNNBIP1, CTNNBL1, CTNND1, CTNND2, CTNS, CTPS1, CTR9, CTSA, CTSF, CTSH, CTSO, CTSV, CTTNBP2, CTU1, CTU2, CUEDC1, CUEDC2, CUL1, CUL2, CUL3, CUL4A, CUL5, CUL7, CUL9, CUTA,
CUTC, CUX2, CUZD1, CWC15, CWC22, CWC25, CWC27, CWF19L1, CWF19L2, CWH43, CXCL16, CXCL8, CXorf38, CXorf58, CXXC1, CXXC4, CXXC5, CYB561A3, CYB561D1, CYB561D2, CYB5A, CYB5B, CYB5D2, CYB5R1, CYB5R4,
CYB5R5, CYBA, CYBC1, CYC1, CYCS, CYFIP2, CYGB, CYLD, CYP19A1, CYP1B1, CYP20A1, CYP26A1, CYP27A1, CYP2J2, CYP2R1, CYP2U1, CYP2W1, CYP39A1, CYP3A43, CYP46A1, CYP4B1, CYP4F3, CYP4V2, CYP51A1, CYREN,
CYRIB, CYTH1, CYTH2, CYTH3, CYTL1, CZIB, DAAM1, DAAM2, DAB1, DAB2IP, DACH1, DACT1, DAD1, DAG1, DALRD3, DAND5, DAP, DAP3, DAPK2, DARS1, DARS2, DAXX, DAZAP1, DAZAP2, DBF4,
DBF4B, DBI, DBNL, DBP, DBR1, DBT, DCAF1, DCAF10, DCAF11, DCAF12, DCAF13, DCAF15, DCAF16, DCAF17, DCAF4, DCAF5, DCAF7, DCAF8, DCAKD, DCBLD1, DCBLD2, DCDC2, DCDC2C, DCHS1, DCLK1,
DCLRE1A, DCLRE1B, DCLRE1C, DCP1A, DCP1B, DCP2, DCPH1, DCTD, DCTN1, DCTN2, DCTN3, DCTN4, DCTN5, DCTN6, DCUN1D3, DCUN1D4, DCUN1D5, DCXR, DDA1, DDB2, DDC, DDHD1, DDHD2, DDI2, DDIT4L,
DDOST, DDRGK1, DDX1, DDX10, DDX17, DDX18, DDX19A, DDX19B, DDX20, DDX21, DDX24, DDX25, DDX27, DDX28, DDX31, DDX39A, DDX39B, DDX3X, DDX42, DDX46, DDX47, DDX49, DDX5, DDX50, DDX51,
DDX52, DDX54, DDX55, DDX59, DDX6, DDX60, DDX60L, DEAF1, DECR1, DECR2, DEDD, DEDD2, DEF6, DEFB132, DEFB134, DEGS1, DELE1, DEMA1, DENND1B, DENND2B, DENND3, DENND4A, DENND4C, DENND5B, DENND6B,
DENR, DEPDC1B, DEPDC4, DEPDC5, DEPP1, DEPTOR, DERA, DERL1, DERL2, DERL3, DERPC, DESI1, DESI2, DET1, DEXI, DFFA, DFFB, DGAT1, DGCR2, DGCR8, DGKA, DGKD, DGKE, DGKH, DGLUCY,
DGUOK, DHCR24, DHCR7, DHDDS, DHDH, DHFR, DHFR2, DHODH, DHPS, DHRS1, DHRS12, DHRS13, DHRS3, DHRS4, DHRS7B, DHTKD1, DHX15, DHX16, DHX29, DHX30, DHX34, DHX35, DHX36, DHX37, DHX38,
DHX40, DHX57, DHX58, DHX8, DHX9, DIABLO, DIAPH1, DIAPH3, DICER1, DIDO1, DIMT1, DIO1, DIP2A, DIP2B, DIP2C-AS1, DIPK1A, DIPK1B, DIPK2A, DIRAS2, DIS3, DIS3L, DIS3L2, DISC1, DISP2, DIXDC1,
DKC1, DKFZp434P228, DLAT, DLC1, DLD, DLEU1, DLG1, DLG2, DLGAP4, DLGAP5, DLL1, DLL3, DLST, DLX1, DLX3, DLX4, DLX5, DLX6, DMAC2L, DMAP1, DMC1, DMGDH, DMKN, DMRT2, DMTF1,
DMXL1, DMXL2, DNA2, DNAAF10, DNAAF11, DNAAF19, DNAAF2, DNAAF3, DNAAF5, DNAH1, DNAH12, DNAH14, DNAH5, DNAH6, DNAH7, DNAI1, DNAI4, DNAI7, DNAJA1, DNAJB1, DNAJB11, DNAJB12, DNAJB14, DNAJB2, DNAJB4,
DNAJB5, DNAJB9, DNAJC1, DNAJC10, DNAJC11, DNAJC12, DNAJC13, DNAJC16, DNAJC17, DNAJC18, DNAJC19, DNAJC2, DNAJC24, DNAJC25, DNAJC25-GNG10, DNAJC27, DNAJC28, DNAJC3, DNAJC30, DNAJC4, DNAJC5, DNAJC5B, DNAJC5G, DNAJC6, DNAJC7,
DNAJC8, DNAL1, DNASE2, DNLZ, DNM1, DNM1L, DNM2, DNMT1, DNMT3A, DNPEP, DNPH1, DNTTIP1, DNTTIP2, DOC2A, DOCK4, DOCK7, DOCK8, DOCK9, DOHH, DOK2, DOK6, DOK7, DOLK, DOLPP1, DONSON,
DOP1A, DOP1B, DOT1L, DPAGT1, DPCD, DPF2, DPH1, DPH2, DPH3, DPH5, DPH6, DPH7, DPM1, DPM2, DPM3, DPP3, DPP4, DPP8, DPP9, DPPA4, DPY19L1, DPY19L3, DPY19L4, DPY30, DPYD,
DPYSL2, DR1, DRAM1, DRAM2, DRAP1, DRC10, DRC12, DRC7, DRC8, DRC9, DRG1, DRG2, DROSHA, DSC2, DSCC1, DSE, DSEL, DSN1, DST, DSTN, DSTYK, DTD1, DTHD1, DTL, DTNA,
DTNB, DTNBP1, DTWD1, DTWD2, DTX3, DTX3L, DUS1L, DUS2, DUS3L, DUS4L, DUSP10, DUSP11, DUSP12, DUSP14, DUSP16, DUSP18, DUSP19, DUSP2, DUSP5, DUSP7, DVL2, DXO, DYM, DYNC1I1, DYNC1I2,
DYNC1LI1, DYNC2H1, DYNC2I1, DYNC2I2, DYNC2LI1, DYNLL1, DYNLRB1, DYNLRB2, DYNLT1, DYNLT2B, DYNLT3, DYRK1A, DYRK1B, DYRK2, DYRK3, DYRK4, DZANK1, DZIP3, E2F3, E2F5, E2F6, E2F7, E4F1, EAF1, EAF2,
EAPP, EBAG9, EBF1, EBNA1BP2, EBPL, ECD, ECH1, ECHDC1, ECHDC2, ECI1, ECI2, ECPAS, ECSIT, ECT2, EDC3, EDC4, EDEM1, EDEM2, EDEM3, EDF1, EDIL3, EDN1, EDN3, EDRF1, EEA1,
EED, EEF1A1, EEF1AKMT2, EEF1AKMT3, EEF1AKMT4-ECE2, EEF1B2, EEF1D, EEF1E1, EEF1G, EEF2, EEF2K, EEFSEC, EEIG2, EFCAB10, EFCAB11, EFCAB13, EFCAB14, EFCAB6, EFCAB7, EFEMP2, EFHB, EFHC1, EFHD1, EFL1, EFNA4,
EFNB2, EFR3A, EFR3B, EFTUD2, EGLN2, EGLN3, EGR1, EHBP1L1, EHD3, EHD4, EHF, EHHADH, EHMT1, EI24, EID1, EID2, EID2B, EIF1, EIF1AD, EIF1AY, EIF1B, EIF2A, EIF2AK1, EIF2AK2, EIF2AK3,
EIF2AK4, EIF2B1, EIF2B2, EIF2B3, EIF2B4, EIF2B5, EIF2D, EIF2S1, EIF2S2, EIF2S3, EIF3A, EIF3D, EIF3E, EIF3F, EIF3G, EIF3H, EIF3I, EIF3J, EIF3L, EIF3M, EIF4A1, EIF4A2, EIF4A3, EIF4B, EIF4E,
EIF4E2, EIF4EBP1, EIF4EBP2, EIF4EBP3, EIF4ENIF1, EIF4G1, EIF4G2, EIF4G3, EIF5, EIF5A, EIF5A2, EIF5B, EIF6, EIPR1, ELAC2, ELAPOR1, ELAPOR2, ELAVL1, ELAVL2, ELAVL3, ELF1, ELF2, ELF3, ELF5, ELK3,
ELK4, ELL, ELL3, ELMO1, ELMO2, ELMO3, ELMOD2, ELOA, ELOB, ELOC, ELOF1, ELOVL1, ELOVL5, ELP1, ELP2, ELP3, ELP4, ELP5, ELP6, ELSPBP1, EMC1, EMC10, EMC2, EMC3, EMC4,
EMC6, EMC7, EMC8, EMC9, EMD, EME1, EME2, EMG1, EML6, EMSY, EN2, ENAH, ENDOD1, ENDOG, ENDOV, ENKUR, ENO1, ENO3, ENO4, ENOPH1, ENOSF1, ENOX1, ENPP1, ENPP3, ENPP4,
ENSA, ENTPD4, ENTPD5, ENTPD6, ENTPD7, ENTR1, ENTREP1, ENTREP2, ENY2, EOGT, EOLA2, EP300, EP400, EP400P1, EPB41, EPB41L4B, EPB41L5, EPC1, EPC2, EPCAM, EPDR1, EPG5, EPHA1, EPHA3, EPHA5,
EPHB1, EPHB4, EPHX2, EPM2A, EPM2AIP1, EPN1, EPN3, EPOR, EPRS1, EPS15L1, EPS8, EPS8L3, ERAL1, ERAP1, ERAP2, ERBB2, ERBIN, ERC1, ERCC1, ERCC3, ERCC4, ERCC5, ERCC6, ERCC6L, ERCC6L2,
ERCC8, ERFL, ERG28, ERGIC1, ERGIC2, ERGIC3, ERH, ERI1, ERI2, ERICH6, ERLEC1, ERLIN2, ERMAP, ERMP1, ERN1, ERN2, ERO1A, ERO1B, ERP27, ERP29, ERP44, ERRFI1, ERV3-1, ERVK3-1, ESAM,
ESCO1, ESCO2, ESD, ESF1, ESPL1, ESPNL, ESR2, ESRP1, ESRRA, ESS2, ESYT1, ESYT2, ETAA1, ETF1, ETFA, ETFB, ETFDH, ETFRF1, ETHE1, ETNK1, ETNPPL, ETS1, ETV2, ETV3, ETV6,
ETV7, EVA1A, EVA1B, EVA1C, EVC, EVC2, EVI5, EVL, EVPL, EWSR1, EXD1, EXD2, EXD3, EXO1, EXO5, EXOC1, EXOC2, EXOC3, EXOC3L4, EXOC4, EXOC5, EXOC6, EXOC6B, EXOC8, EXOG,
EXOSC1, EXOSC10, EXOSC2, EXOSC3, EXOSC4, EXOSC5, EXOSC6, EXOSC7, EXOSC8, EXOSC9, EXPH5, EXT1, EXT2, EXTL2, EXTL3, EYA2, EYA3, EZH1, EZR, F10, F11R, F2, F8, FAABTP, FAAH2,
FAAP24, FADD, FADS1, FADS3, FAF1, FAHD1, FAHD2A, FAIM, FAM107A, FAM107B, FAM110A, FAM111A, FAM114A1, FAM114A2, FAM117A, FAM117B, FAM120A, FAM120AOS, FAM120B, FAM124A, FAM133A, FAM133B, FAM13A, FAM13B, FAM149B1,
FAM151B, FAM156A, FAM161B, FAM162A, FAM167A, FAM168A, FAM168B, FAM174A, FAM174B, FAM174C, FAM177A1, FAM184A, FAM187A, FAM193A, FAM193B, FAM199X, FAM204A, FAM20B, FAM216A, FAM218A, FAM219A, FAM219B, FAM220A, FAM222B, FAM227A,
FAM227B, FAM228B, FAM229B, FAM234A, FAM24B, FAM32A, FAM3A, FAM3C, FAM43A, FAM43B, FAM47E, FAM53B, FAM53C, FAM76A, FAM76B, FAM81A, FAM89B, FAM91A1, FAN1, FANCA, FANCB, FANCC, FANCD2, FANCG, FANCI,
FANCL, FANCM, FARP2, FARS2, FARSA, FARSB, FAS, FASTK, FASTKD1, FASTKD2, FASTKD3, FASTKD4, FASTKD5, FAT2, FAT4, FAU, FAXC, FBF1, FBL, FBLN1, FBLN7, FBRS, FBXL12, FBXL13, FBXL14,
FBXL15, FBXL17, FBXL18, FBXL19, FBXL20, FBXL3, FBXL4, FBXL5, FBXL7, FBXL8, FBXL9P, FBXO10, FBXO11, FBXO15, FBXO16, FBXO21, FBXO22, FBXO27, FBXO28, FBXO3, FBXO30, FBXO31, FBXO33, FBXO34, FBXO36,
FBXO38, FBXO4, FBXO41, FBXO45, FBXO46, FBXO48, FBXO5, FBXO6, FBXO7, FBXO8, FBXW11, FBXW2, FBXW5, FBXW7, FBXW8, FBXW9, FCF1, FCHO1, FCHO2, FCHSD1, FCHSD2, FCRLA, FDFT1, FDPS, FDX1,
FDX2, FDXR, FECH, FEM1A, FEM1B, FER, FERMT2, FERMT3, FERRY3, FFAR3, FGD4, FGD6, FGF13, FGFR1OP2, FGFR2, FGFR4, FGL2, FH, FHAD1, FHDC1, FHIP1A, FHIP1B, FHIP2A, FHIT, FIBP,
FIG4, FIGNL1, FILIP1L, FIP1L1, FIRRM, FIS1, FITM2, FIZ1, FKBP11, FKBP15, FKBP1A, FKBP2, FKBP3, FKBP4, FKBP5, FKBP7, FKBP8, FKTN, FLAD1, FLCN, FLII, FLOT1, FLT3LG, FLT4, FLVCR1,
FLVCR2, FLYWCH1, FMC1, FMO4, FMO5, FMR1, FN1, FN3K, FNBP1, FNBP1L, FNDC3A, FNDC3B, FNDC8, FNIP1, FNIP2, FNTB, FOCAD, FOLH1, FOLR3, FOSL1, FOXA3, FOXB2, FOXD1, FOXJ3, FOXK2,
FOXM1, FOXN2, FOXN3, FOXO3, FOXO6, FOXP1, FOXP4, FOXRED1, FOXRED2, FPGT, FRA10AC1, FRAS1, FRAT1, FREM1, FRG1, FRK, FRMD4B, FRMD5, FRMD8, FRRS1, FRS2, FRS3, FRY, FRYL, FSAF1,
FSBP, FSHB, FSIP1, FSIP2, FST, FSTL3, FTCDNL1, FTH1, FTO, FTSJ1, FUBP1, FUBP3, FUNDC2, FUOM, FURIN, FUS, FUT4, FUT7, FUT8, FUZ, FXN, FXR1, FYCO1, FYRD1, FYTTD1,
FZD1, FZD3, FZD4, FZD6, FZD7, FZD8, FZR1, G2E3, G3BP1, G3BP2, G6PC1, G6PC3, G6PD, GAA, GAB2, GABARAP, GABARAPL1, GABPA, GABPB2, GABRA3, GABRR2, GADD45B, GADD45GIP1, GADL1, GAK,
GAL3ST1, GALE, GALK2, GALNT1, GALNT10, GALNT11, GALNT13, GALNT18, GALNT2, GALNT3, GALNT4, GALNT7, GALR2, GALT, GAN, GANC, GAP43, GAPDH, GAPVD1, GAR1, GAREM1, GAREM2, GARIN5A, GARNL3, GARRE1,
GARS1, GART, GAS1, GAS2, GAS2L3, GATA2, GATA6, GATAD1, GATAD2A, GATAD2B, GATB, GATC, GATM, GBA1, GBA2, GBF1, GBX2, GCA, GCC1, GCDH, GCFC2, GCH1, GCLM, GCM2, GCN1,
GCNT3, GCSAM, GDAP1, GDAP2, GDE1, GDF15, GDF5, GDF9, GDI2, GDPD1, GDPD5, GDPGP1, GEMIN2, GEMIN5, GEMIN6, GEMIN7, GEMIN8, GET1, GET3, GFER, GFI1B, GFM1, GFM2, GFPT1, GFPT2,
GFRA2, GFRA3, GFUS, GGA1, GGA2, GGA3, GGCT, GGCX, GGH, GGN, GGNBP2, GGPS1, GGT7, GHDC, GHITM, GHR, GHRHR, GID4, GID8, GIGYF2, GIMAP2, GIN1, GINM1, GINS1, GINS3,
GIPC1, GIPC2, GJC3, GK, GK5, GLA, GLB1, GLB1L, GLB1L2, GLCCI1, GLCE, GLDC, GLE1, GLG1, GLI1, GLI3, GLI4, GLIPR1L2, GLMN, GLMP, GLO1, GLOD4, GLOD5, GLRX, GLRX3,
GLRX5, GLS, GLT8D1, GLT8D2, GLUD1, GLUL, GLYCTK, GLYR1, GMCL1, GMDS, GMEB1, GMEB2, GMNN, GMPPB, GMPS, GNA13, GNA14, GNAI1, GNAI3, GNAL, GNAO1, GNAQ, GNAS, GNAT3, GNB1,
GNB1L, GNB2, GNB4, GNG4, GNG5, GNG8, GNL1, GNL2, GNL3, GNL3L, GNMT, GNPAT, GNPDA2, GNPNAT1, GNPTAB, GNRH2, GNS, GOLGA2, GOLGA3, GOLGA4, GOLGA5, GOLGA7B, GOLGA8A, GOLGA8B, GOLGB1,
GOLIM4, GOLM1, GOLM2, GOLPH3, GOLPH3L, GOLT1A, GOLT1B, GON4L, GON7, GOPC, GORAB, GORASP1, GORASP2, GOSR1, GOSR2, GOT1, GOT2, GP2, GP9, GPALPP1, GPAM, GPANK1, GPAT4, GPATCH11, GPATCH2,
GPATCH2L, GPATCH3, GPATCH4, GPATCH8, GPBP1, GPBP1L1, GPC1, GPCPD1, GPER1, GPHN, GPHRA, GPLD1, GPN1, GPN2, GPN3, GPR107, GPR108, GPR137, GPR137C, GPR141, GPR143, GPR146, GPR148, GPR152, GPR158,
GPR161, GPR162, GPR173, GPR176, GPR180, GPR19, GPR21, GPR35, GPR37, GPR55, GPRC5A, GPS2, GPSM2, GPSM3, GPT2, GPX1, GPX7, GPX8, GRAMD1B, GRAMD1C, GRB2, GRB7, GREB1, GRHL2, GRHL3,
GRHPR, GRIFIN, GRIN3A, GRINA, GRK3, GRK4, GRK5, GRK6, GRN, GRPEL1, GRPEL2, GRSF1, GRWD1, GSDMC, GSDMD, GSE1, GSK3A, GSK3B, GSKIP, GSPT1, GSR, GSS, GSTA4, GSTCD, GSTK1
